peptide deformylase activity
Pseudomonas aeruginosa PAO1, Gene Ontology annotations

Catalysis of the reaction: formyl-L-methionyl peptide + H2O = formate + methionyl peptide.

Identifier: GO:0042586
Parent terms: is a hydrolase activity, acting on carbon-nitrogen (but not peptide) bonds, in linear amides
Aspect: molecular function
Evidence codes: IBA biological aspect of ancestor; IEA electronic annotation

Genes annotated directly (2):
- def (peptide deformylase): enables, IEA; IBA
- PA1122 (pseudo): enables, IEA; IBA
